microRNA set: ETFA
Species: Homo sapiens
Database: miEAA, NPInter mature

microRNAs (32):
hsa-miR-134-5p, hsa-miR-140-3p, hsa-miR-18a-3p, hsa-miR-18b-5p, hsa-miR-200b-5p, hsa-miR-200c-3p, hsa-miR-216a-3p, hsa-miR-221-3p, hsa-miR-25-3p, hsa-miR-27b-3p, hsa-miR-3118, hsa-miR-3167, hsa-miR-323a-3p, hsa-miR-326, hsa-miR-329-3p, hsa-miR-330-3p, hsa-miR-33a-3p, hsa-miR-362-5p, hsa-miR-363-5p, hsa-miR-365a-3p, hsa-miR-365b-3p, hsa-miR-367-3p, hsa-miR-3681-3p, hsa-miR-369-3p, hsa-miR-379-3p,
hsa-miR-382-5p, hsa-miR-429, hsa-miR-494-3p, hsa-miR-613, hsa-miR-624-3p, hsa-miR-92a-1-5p, hsa-miR-92b-3p
